Organism: Rattus norvegicus
Source: miEAA, GO Annotations indirect mature

microRNAs (2):
rno-miR-146a-5p, rno-miR-29a-3p

microRNA set: mesendoderm development (GO:0048382)
